Organism: Homo sapiens
Source: Harmonizome dataset Reactome Pathways 2014
Set type: pathway

Genes (94):
- PSEN2 (presenilin 2)
- MYH14 (myosin heavy chain 14)
- NGEF (neuronal guanine nucleotide exchange factor)
- WASL (WASP like actin nucleation promoting factor)
- CDC42 (cell division cycle 42)
- MYH9 (myosin heavy chain 9)
- ARPC3 (actin related protein 2/3 complex subunit 3)
- ACTG1 (actin gamma 1)
- EPHB1 (EPH receptor B1)
- ARPC2 (actin related protein 2/3 complex subunit 2)
- EFNA2 (ephrin A2)
- PAK3 (p21 (RAC1) activated kinase 3)
- EPHA7 (EPH receptor A7)
- RASA1 (RAS p21 protein activator 1)
- GRIN1 (glutamate ionotropic receptor NMDA type subunit 1)
- NCSTN (nicastrin)
- EFNA3 (ephrin A3)
- AP2B1 (adaptor related protein complex 2 subunit beta 1)
- APH1A (aph-1A gamma-secretase subunit)
- EPHA6 (EPH receptor A6)
- MYH10 (myosin heavy chain 10)
- EFNB3 (ephrin B3)
- LIMK1 (LIM domain kinase 1)
- SDCBP (syndecan binding protein)
- EPHA3 (EPH receptor A3)
- DNM1 (dynamin 1)
- MYL6 (myosin light chain 6)
- CFL1 (cofilin 1)
- EFNA4 (ephrin A4)
- CLTC (clathrin heavy chain)
- MYH11 (myosin heavy chain 11)
- MYL12B (myosin light chain 12B)
- ARPC1A (actin related protein 2/3 complex subunit 1A)
- ADAM10 (ADAM metallopeptidase domain 10)
- EPHB4 (EPH receptor B4)
- ARHGEF7 (Rho guanine nucleotide exchange factor 7)
- LIMK2 (LIM domain kinase 2)
- AP2M1 (adaptor related protein complex 2 subunit mu 1)
- EPHA5 (EPH receptor A5)
- GIT1 (GIT ArfGAP 1)
- HRAS (HRas proto-oncogene, GTPase)
- GRIN2B (glutamate ionotropic receptor NMDA type subunit 2B)
- PAK1 (p21 (RAC1) activated kinase 1)
- ARPC5 (actin related protein 2/3 complex subunit 5)
- ACTR3 (actin related protein 3)
- ACTB (actin beta)
- EPHA4 (EPH receptor A4)
- VAV2 (vav guanine nucleotide exchange factor 2)
- APH1B (aph-1B gamma-secretase subunit)
- VAV3 (vav guanine nucleotide exchange factor 3)
- AP2A1 (adaptor related protein complex 2 subunit alpha 1)
- EFNB2 (ephrin B2)
- RHOA (ras homolog family member A)
- EPHA1 (EPH receptor A1)
- YES1 (YES proto-oncogene 1, Src family tyrosine kinase)
- ARHGEF28 (Rho guanine nucleotide exchange factor 28)
- ARPC4 (actin related protein 2/3 complex subunit 4)
- TIAM1 (TIAM Rac1 associated GEF 1)
- MMP2 (matrix metallopeptidase 2)
- PSENEN (presenilin enhancer, gamma-secretase subunit)
- EPHA8 (EPH receptor A8)
- EPHB6 (EPH receptor B6)
- SDC2 (syndecan 2)
- NCK2 (NCK adaptor protein 2)
- EFNA5 (ephrin A5)
- ACTR2 (actin related protein 2)
- AP2S1 (adaptor related protein complex 2 subunit sigma 1)
- CLTA (clathrin light chain A)
- MYL12A (myosin light chain 12A)
- CLTB (clathrin light chain B)
- EFNA1 (ephrin A1)
- EPHA2 (EPH receptor A2)
- FYN (FYN proto-oncogene, Src family tyrosine kinase)
- KDR (kinase insert domain receptor)
- PAK2 (p21 (RAC1) activated kinase 2)
- LYN (LYN proto-oncogene, Src family tyrosine kinase)
- EPHB2 (EPH receptor B2)
- ITSN1 (intersectin 1)
- RAC1 (Rac family small GTPase 1)
- CLTCL1 (clathrin heavy chain like 1)
- SHB (SH2 domain containing adaptor protein B)
- EFNB1 (ephrin B1)
- AP2A2 (adaptor related protein complex 2 subunit alpha 2)
- HSP90AA1 (heat shock protein 90 alpha family class A member 1)
- EPHA10 (EPH receptor A10)
- PTK2 (protein tyrosine kinase 2)
- KALRN (kalirin RhoGEF kinase)
- SRC (SRC proto-oncogene, non-receptor tyrosine kinase)
- EPHB3 (EPH receptor B3)
- ROCK1 (Rho associated coiled-coil containing protein kinase 1)
- ROCK2 (Rho associated coiled-coil containing protein kinase 2)
- VEGFA (vascular endothelial growth factor A)
- MMP9 (matrix metallopeptidase 9)
- MYL9 (myosin light chain 9)

Set: EPH-Ephrin signaling
Link: http://www.reactome.org/PathwayBrowser/#/R-HSA-2682334
